Organism: Drosophila melanogaster
Source: Alliance of Genome Resources disease annotations
Evidence codes: IEA electronic annotation

Associated genes (3):
- Hey (Hairy/E(spl)-related with YRPW motif): marker via orthology, IEA based on HEY1 (Hsa)
- Delta (delta): marker via orthology, IEA based on DLL4 (Hsa)
- C901 (C901): marker via orthology, IEA based on NOTCH4 (Hsa)

Further genes annotated to more specific terms (4):
- Vhl (von Hippel-Lindau)
- Vmat (Vesicular monoamine transporter)
- sima (similar)
- CycD (Cyclin D)

Disease: hemangioblastoma
A benign tumor of the nervous system that may occur sporadically or in association with VON HIPPEL-LINDAU DISEASE. It accounts for approximately 2% of intracranial tumors, arising most frequently in the cerebellar hemispheres and vermis. Histologically, the tumors are composed of multiple capillary and sinusoidal channels lined with endothelial cells and clusters of lipid-laden pseudoxanthoma cells. Usually solitary, these tumors can be multiple and may also occur in the brain stem, spinal cord, retina, and supratentorial compartment. Cerebellar hemangioblastomas usually present in the third decade with INTRACRANIAL HYPERTENSION, and ataxia. (From DeVita et al., Cancer: Principles and Practice of Oncology, 5th ed, pp2071-2)
Identifier: DOID:5241
Synonyms: capillary hemangioblastoma; hemangioblastomas; Multiple Hemangioblastoma; multiple hemangioblastomas
Parent terms: is a hemangioma; is a capillary hemangioma
Child terms with annotated genes: von Hippel-Lindau disease (4)
